Transcription factor: GBX1 (gastrulation brain homeobox 1)
Species: Homo sapiens
Database: ChEA3 tissue library, heart
Content: genes co-expressed with the factor in samples of this tissue

Co-expressed genes (300):
SLC36A2, TMEM52, KLHL40, TRIM72, RYR1, SMTNL1, UCP3, TNNC2, NEB, TNNI2, AMPD1, CLCN1, PPDPFL, MYH1, MYF6, MYL1, CACNA1S, TMOD4, MYH2, MYBPC2, ART1, CACNG1, IGFN1, MYL11, ITIH6,
MYBPC1, LRRC30, ATP2A1, DUSP29, PPP1R27, PRKAG3, MYLK2, SH2D1B, PFKFB1, AGBL1, TP63, LBX1, STAC3, ATP2B2, SCN4A, MSANTD1, NOS1, RP11-46I8.4, ARPP21, TNNT3, ARX, RP11-259P15.4, CIMIP2B, RP5-966M1.6, MYOZ1,
PADI2, PRKCQ, CHRNA10, SIX1, CA3, ANKRD39, SLC8A3, PYGM, SLAMF6P1, RP11-390M11.1, SALL4P7, LRRC3B, USP6, MYH3, BOLL, CALML6, KCNA7, CTD-2265D6.2, FHL3, KRT18P62, KCNT1, MYOZ3, ANKRD23, NEURL1, FGF6,
KIAA0408, UNC13C, MYH8, PLCD4, TMEM233, JPH1, HNRNPA1P66, YIPF7, TNNT1, RP11-345K20.2, CHRND, ADARB2, TBX15, ASB5, DENND2C, PA2G4P3, ALX4, FBP2, DDIT4L, BIN1, CASQ1, AQP4, ATP1B4, ADCY2, SNRPGP4,
ITGB6, HSPA8P6, PHKA1P1, RP5-1087E8.2, CASTOR3P, RBM22P1, MYOT, RP11-44M6.3, RP11-730A19.5, MFSD1P1, MSTN, RP11-18B3.3, FAM181A, SLN, VGLL2, MYH15, ACTN3, AF121897.4, PHKA1, CXCR6, BEST3, ABLIM2, TSPYL6, CACNB1, HNRNPA1P70,
SERBP1P6, STAG3, AC096664.2, HDAC4, RPL18AP3, AGMAT, MYOG, RBM22P2, AC017028.1, TMEM38A, KRT42P, KLHL41, RP4-791K14.2, CNR2, KERA, CNKSR1, RHOBTB1, CDH20, MYF5, CLTCL1, CDHR4, RP11-1042B17.2, ELOCP33, SDAD1P4, CD3G,
PAX7, PSG2, CASTOR2, PDE4C, LSMEM1, MYLK4, PAX3, MS4A10, SYPL2, AL590235.1, CDNF, RPL13AP5, SLC35G6, RP11-259G18.2, AC069542.1, ATP1A4, CAPN3, KLHL33, CMBL, ZIM3, ABCA5, AC013439.4, CCNL2P1, APOL5, RPH3A,
SPATA31G1, EGF, ASB4, KRTAP9-6, RYR3, AL590762.11, LIPT1, ZIC4, INGX, ASS1P2, CCDC163, RP11-665C16.1, CHRNB1, RP11-449L13.2, SYCP1, ASB16, PCNT, ALOX12P1, CHAD, GUCY1B2, MEF2C, CTD-2540L5.9, CCR9, RPL7P3, ITGAD,
SIX4, LRRC37A5P, MYOD1, RP11-792A8.1, AC003973.1, MSS51, CCDC142, RP11-483G21.3, MEI1, DYRK1B, RP11-293B7.1, NAP1L1P2, AC074367.1, RPL18AP2, MYOC, IL12RB2, OR52W1, ELL2P1, TASL, PGAM1P3, RP4-613B23.5, RP11-108F13.2, ABCG5, CFAP100, C10orf62,
RP11-277P12.6, DIRAS2, RP11-181D18.4, U91328.2, MAPT, RP11-497H16.5, AC006033.22, GPS2P2, RP11-64B16.2, RP11-497H16.8, RAD51AP2, TIMM9P3, RASA4, P2RY12, CTD-2544L4.1, RP11-368J22.2, CCNJP1, UBE2MP1, HNRNPA1P73, SLC6A14, ISCA2P1, NUDT13, GMCL1P2, RP11-751K21.1, CTD-2102P23.1,
ZBTB16, FEM1A, SDHCP1, SUPT20HL2, RPL7AP60, RBM14-RBM4, RHBG, KB-67B5.12, UBTFL3, RPL21P122, UBQLN3, UBTFL6, TPM3P7, RPS6P20, NXNL1, MAGOH2P, IZUMO2, UBTFL9, AC096949.1, ERICH6B, TMEM185AP1, CT476828.20, ASB12, ACTG1P24, RP11-688H10.1,
RP11-382B18.3, FBXO47, DBF4P1, CTC-360J11.4, CLIC4P1, SMIM17, RPL10P5, RP11-193H5.8, RPL24P7, CXorf65, AC104389.2, HTATSF1P1, PLA2G12AP1, RPS2P46, HNRNPA1P12, RP11-114H7.1, DUSP10, IQCN, RLN1, RP11-444E17.6, RP11-58E21.1, EEPD1, GAPDHP68, TMCO2, FLT1P1
